Organism: Drosophila melanogaster
Source: Alliance of Genome Resources disease annotations
Evidence codes: IEA electronic annotation

Associated genes (1):
- Sox100B (Sox100B): implicated via orthology, IEA based on SOX10 (Hsa); IEA based on SOX10 (Hsa), Sox10 (Mmu)

Disease: PCWH syndrome
A syndrome that is characterized by the association of the features of Waardenburg-Shah syndrome (sensorineural hearing loss, pigmentary abnormalities and Hirschsprung disease; see this term) with neurological features, including: neonatal hypotonia, intellectual deficit (of variable severity), nystagmus, progressive spasticity, ataxia and epilepsy, and has material basis in heterozygous mutation in the SRY-box 10 (SOX10) gene on chromosome 22q13.
Identifier: DOID:0090111
Synonyms: neurologic Waardenburg-Shah syndrome; PCWH; Peripheral demyelinating neuropathy-central dysmyelinating leukodystrophy-Hirschsprung disease-Waardenburg syndrome; Peripheral Demyelinating Neuropathy, Central Dysmyelination, Waardenburg Syndrome, and Hirschsprung Disease; Waardenburg-Shah syndrome, neurologic variant
Parent terms: is a Hirschsprung's disease; is a polyneuropathy; is a Nervous System Heredodegenerative Disorders; is a Waardenburg syndrome
